Gene set: Response to Zinc Ion (GO:0010043)
Species: Homo sapiens
Database: Enrichr library GO Biological Process 2026
Set type: genes annotated to a Gene Ontology biological process
Resource: http://www.geneontology.org/

Genes (28):
ATP13A2 CRIP1 D2HGDH GLRA1 GLRA2 HAAO HVCN1 MT1A MT1B MT1E MT1F MT1G MT1H MT1HL1 MT1M MT1X MT2A MT3 MT4 P2RX4 PAM SLC30A2 SLC30A3 SLC30A4 SLC30A5
SLC30A8 ZACN ZNF658
